Organism: Homo sapiens
Source: Gene Ontology annotations
Aspect: biological process
Evidence codes: IBA biological aspect of ancestor; IDA direct assay; IEA electronic annotation; IMP mutant phenotype; ISS sequence or structural similarity; TAS traceable author statement

Genes annotated directly (7):
- CAV3 (caveolin 3): involved in, ISS (occurs in regular ventricular cardiac myocyte; occurs in neonate stage); IEA
- CDH2 (cadherin 2): involved in, TAS PMID:30568254
- CSRP3 (cysteine and glycine rich protein 3): involved in, IMP PMID:12507422; IEA
- CTNNB1 (catenin beta 1): involved in, TAS PMID:30568254
- PTK2 (protein tyrosine kinase 2): involved in, TAS PMID:30568254
- TCAP (titin-cap): involved in, IMP PMID:12507422; IBA
- TTN (titin): acts upstream of or within, IDA PMID:18765796 | involved in, TAS PMID:12507422

GO term: detection of muscle stretch
The series of events by which a muscle stretch stimulus is received by a cell and converted into a molecular signal.
Identifier: GO:0035995
Parent terms: is a response to muscle stretch; is a detection of mechanical stimulus
